Gene list: GOBP_CELLULAR_RESPONSE_TO_NUTRIENT
Species: Homo sapiens
Database: MSigDB 2026.2.Hs, GO biological process
Description: cellular response to nutrient
Exact source: GO:0031670

Members (44):
- BGLAP (bone gamma-carboxyglutamate protein)
- CASR (calcium sensing receptor)
- CDKN2B (cyclin dependent kinase inhibitor 2B)
- CDON (cell adhesion associated, oncogene regulated)
- COL1A1 (collagen type I alpha 1 chain)
- CSNK1A1 (casein kinase 1 alpha 1)
- CYP24A1 (cytochrome P450 family 24 subfamily A member 1)
- CYP27B1 (cytochrome P450 family 27 subfamily B member 1)
- FES (FES proto-oncogene, tyrosine kinase)
- FGF23 (fibroblast growth factor 23)
- FOLR1 (folate receptor alpha)
- FOLR2 (folate receptor beta)
- FOLR3 (folate receptor gamma)
- GAS6 (growth arrest specific 6)
- GDAP1 (ganglioside induced differentiation associated protein 1)
- HAL (histidine ammonia-lyase)
- KANK2 (KN motif and ankyrin repeat domains 2)
- LEP (leptin)
- LPL (lipoprotein lipase)
- MAT2A (methionine adenosyltransferase 2A)
- MDM2 (MDM2 proto-oncogene)
- MIR125B1 (microRNA 125b-1)
- MN1 (MN1 proto-oncogene, transcriptional regulator)
- MTOR (mechanistic target of rapamycin kinase)
- NCOA1 (nuclear receptor coactivator 1)
- NCOA3 (nuclear receptor coactivator 3)
- NFE2L2 (NFE2 like bZIP transcription factor 2)
- PDK2 (pyruvate dehydrogenase kinase 2)
- PENK (proenkephalin)
- PHEX (phosphate regulating endopeptidase X-linked)
- PIM1 (Pim-1 proto-oncogene, serine/threonine kinase)
- PLD1 (phospholipase D1)
- POSTN (periostin)
- PRMT1 (protein arginine methyltransferase 1)
- RPS6KB1 (ribosomal protein S6 kinase B1)
- RXRA (retinoid X receptor alpha)
- SAMTOR (S-adenosylmethionine sensor upstream of mTORC1)
- SFRP1 (secreted frizzled related protein 1)
- SNAI2 (snail family transcriptional repressor 2)
- SNW1 (SNW domain containing 1)
- SRF (serum response factor)
- USF1 (upstream transcription factor 1)
- VDR (vitamin D receptor)
- XBP1 (X-box binding protein 1)
